Organism: Homo sapiens
Source: DisGeNET, all sources
Class: Neoplastic Process

Score below 0.1, mostly text-mined (8):
- BRAF (B-Raf proto-oncogene, serine/threonine kinase)
- CDKN2A (cyclin dependent kinase inhibitor 2A)
- KRAS (KRas proto-oncogene, GTPase)
- MT-CO2 (mitochondrially encoded cytochrome c oxidase II)
- PTGS2 (prostaglandin-endoperoxide synthase 2)
- TP53 (tumor protein p53)
- MTCO2P12 (MT-CO2 pseudogene 12)
- H3P10 (H3 histone pseudogene 10)

Disease: Colorectal Signet Ring Cell Carcinoma
UMLS: C1707440
